Term: hereditary sensory and autonomic neuropathy type 5
Species: Homo sapiens
Database: DISEASES (Jensen lab), knowledge channel; confidence from 1 to 5
Description: A hereditary sensory and autonomic neuropathy characterized by impaired pain and thermal perception in the extremities and selective reduction in small myelinated fibers that has material basis in homozygous mutation in the NGF gene on chromosome 1p13.
Identifier: DOID:0070145
Synonyms: congenital sensory neuropathy with selective loss of small myelinated fibers; hereditary sensory and autonomic neuropathy, type V; hereditary sensory autonomic neuropathy, type 5; HSAN 5; HSAN5; HSAN Type V
Parent terms: is a hereditary sensory and autonomic neuropathy; is a autosomal recessive disease; is a Congenital Pain Insensitivity

Genes annotated directly (1):
- NGF (nerve growth factor): confidence 5, MedlinePlus
